# HP_VELOPHARYNGEAL_INSUFFICIENCY

Organism: Homo sapiens
Source: MSigDB 2026.2.Hs, Human Phenotype Ontology

Velopharyngeal insufficiency. Inability of velopharyngeal sphincter to sufficiently separate the nasal cavity from the oral cavity during speech. [HPO_CONTRIBUTOR:DDD_jhurst]

Members (35):
- ARHGAP29 (Rho GTPase activating protein 29)
- ARHGEF38 (Rho guanine nucleotide exchange factor 38)
- BICRA (BRD4 interacting chromatin remodeling complex associated protein)
- BMP4 (bone morphogenetic protein 4)
- CDH1 (cadherin 1)
- COBLL1 (cordon-bleu WH2 repeat protein like 1)
- DGCR2 (DiGeorge syndrome critical region gene 2)
- DGCR6 (DiGeorge syndrome critical region gene 6)
- DGCR8 (DGCR8 microprocessor complex subunit)
- DLG1 (discs large MAGUK scaffold protein 1)
- DLX4 (distal-less homeobox 4)
- ERI1 (exoribonuclease 1)
- ESS2 (ess-2 spliceosome associated protein)
- GRHL3 (grainyhead like transcription factor 3)
- IRF6 (interferon regulatory factor 6)
- MSX1 (msh homeobox 1)
- MYMX (myomixer, myoblast fusion factor)
- NECTIN1 (nectin cell adhesion molecule 1)
- NEK1 (NIMA related kinase 1)
- PDGFRA (platelet derived growth factor receptor alpha)
- RAD21 (RAD21 cohesin complex component)
- RAI1 (retinoic acid induced 1)
- RIC1 (RIC1 partner of RAB6A GEF complex)
- RLIM (ring finger protein, LIM domain interacting)
- SF3B4 (splicing factor 3b subunit 4)
- SIAH1 (siah E3 ubiquitin protein ligase 1)
- SMAD4 (SMAD family member 4)
- TAF11 (TATA-box binding protein associated factor 11)
- TBX1 (T-box transcription factor 1)
- THOC6 (THO complex subunit 6)
- TP63 (tumor protein p63)
- TUBB6 (tubulin beta 6 class V)
- TWIST1 (twist family bHLH transcription factor 1)
- TWIST2 (twist family bHLH transcription factor 2)
- UBB (ubiquitin B)

Exact source: HP:0000220
